Organism: Canis lupus familiaris
Source: Gene Ontology annotations
Aspect: molecular function
Evidence codes: IEA electronic annotation

Genes annotated directly: enables, IEA (7):
BCL10 JUN PSMC5 RELA RUVBL2 THAP7 THRA

Further genes annotated to more specific terms (31):
- A0A8I3N4M9
- A0A8I3PF49
- AHR (aryl hydrocarbon receptor)
- BDP1
- BRF1
- BRF2
- BTAF1 (B-TFIID TATA-box binding protein associated factor 1)
- CAND2 (cullin associated and neddylation dissociated 2 (putative))
- DR1 (down-regulator of transcription 1)
- DRAP1 (DR1 associated protein 1)
- ERCC4 (ERCC excision repair 4, endonuclease catalytic subunit)
- ESR1 (estrogen receptor 1)
- FBL (fibrillarin)
- GTF2A1
- GTF2B
- GTF2E2
- GTF2F1
- MTOR (mechanistic target of rapamycin kinase)
- NOP58 (NOP58 ribonucleoprotein)
- NR3C1 (nuclear receptor subfamily 3 group C member 1)
- NR3C2 (nuclear receptor subfamily 3 group C member 2)
- RUVBL1 (RuvB like AAA ATPase 1)
- TAF1 (TATA-box binding protein associated factor 1)
- TAF11 (TATA-box binding protein associated factor 11)
- TAF12 (TATA-box binding protein associated factor 12)
- TAF7 (TATA-box binding protein associated factor 7)
- TBP (TATA-box binding protein)
- TCF4
- YEATS2 (YEATS domain containing 2)
- ZBTB43 (zinc finger and BTB domain containing 43)
- ZNHIT6 (zinc finger HIT-type containing 6)

GO term: general transcription initiation factor binding
Binding to a general transcription initiation factor, a protein that contributes to transcription start site selection and transcription initiation.
Identifier: GO:0140296
Parent terms: is a transcription factor binding
Child terms with annotated genes: RNA polymerase III general transcription initiation factor binding (3); RNA polymerase II general transcription initiation factor binding (15); TBP-class protein binding (21)
